Gene list: UDP-galactose transmembrane transporter activity (GO:0005459)
Species: Caenorhabditis elegans
Database: WormEnrichr library Coexpression Predicted GO Molecular Function 2018
Set type: genes predicted for the term from their co-expression with genes already linked to it

Genes (147):
- pfut-1 (GDP-fucose protein O-fucosyltransferase 1)
- psme-3 (Proteasome activator PA28 C-terminal domain-containing protein;Proteasome activator complex subunit 3)
- rab-11.1 (Ras-related protein rab-11.1)
- aat-4 (Amino acid transporter)
- bus-4 (N-acetylgalactosaminide beta-1,3-galactosyltransferase)
- skat-1 (putative amino acid transporter skat-1)
- pas-4 (Proteasome subunit alpha type-7)
- aqp-4 (Aquaporin)
- ceh-34 (Homeobox protein ceh-34)
- spl-1 (Sphingosine-1-phosphate lyase)
- inx-15 (Innexin)
- gpap-1 (Putative inositol monophosphatase 3)
- hut-1 (UAA transporter)
- blmp-1 (B lymphocyte-induced maturation protein 1 homolog)
- tufm-2 (protein-synthesizing GTPase)
- algn-9 (Alpha-1,2-mannosyltransferase algn-9)
- inx-13 (Innexin)
- F26E4.3 (putative peptidase C1-like protein F26E4.3)
- gly-3 (Polypeptide N-acetylgalactosaminyltransferase 3)
- mboa-1 (O-acyltransferase)
- T06A4.3 (Peptidase M14 domain-containing protein;ShKT domain-containing protein)
- srf-3 (UDP-galactose/UDP-N-acetylglucosamine transporter srf-3)
- mthf-1 (putative methylenetetrahydrofolate reductase (NADPH))
- C05C8.7 (mannose-6-phosphate isomerase)
- pfn-2 (Profilin-2)
- F11E6.8 (Protein kinase domain-containing protein;Serine-threonine/tyrosine-protein kinase catalytic domain-containing protein)
- soc-2 (Leucine-rich repeat protein soc-2)
- strm-1 (Sterol 4-C-methyltransferase strm-1)
- elo-3 (Putative fatty acid elongase 3)
- pst-2 (Adenosine 3'-phospho 5'-phosphosulfate transporter 2)
- tsp-14 (Tetraspanin-14)
- haf-6 (ABC transporter ATP-binding protein;Mitochondrial potassium channel ATP-binding subunit)
- R05G6.5 (Uroporphyrinogen-III synthase)
- C26B9.5 (Serine protease K12H4.7)
- T04G9.4 (L-aminoadipate-semialdehyde dehydrogenase-phosphopantetheinyl transferase)
- inx-12 (Innexin-12)
- Y53F4B.20 (Aminopeptidase)
- lgc-20 (Neurotransmitter-gated ion-channel ligand-binding domain-containing protein)
- sym-2 (RNA-binding protein sym-2;RRM domain-containing protein)
- C14H10.3 (Pyridoxal-dependent decarboxylase domain-containing protein 1)
- lipl-6 (Partial AB-hydrolase lipase domain-containing protein)
- pst-1 (Adenosine 3'-phospho 5'-phosphosulfate transporter 1)
- slc-36.1 (Amino acid transporter transmembrane domain-containing protein)
- pyp-1 (Inorganic pyrophosphatase 1)
- bus-17 (Hexosyltransferase)
- lgc-34 (Neurotransmitter-gated ion-channel ligand-binding domain-containing protein)
- vps-25 (Vacuolar protein-sorting-associated protein 25)
- sel-11 (E3 ubiquitin-protein ligase hrd-1)
- F13D11.4 (NAD-dependent epimerase/dehydratase domain-containing protein)
- etfa-1 (putative electron transfer flavoprotein subunit alpha, mitochondrial)
- cblc-1 (MMACHC-like protein)
- gly-5 (Polypeptide N-acetylgalactosaminyltransferase 5)
- hlh-6 (Helix-loop-helix protein 6)
- nhr-43 (Nuclear hormone receptor family member nhr-43)
- plpp-1.2 (Phosphatidic acid phosphatase type 2/haloperoxidase domain-containing protein;Phospholipid phosphatase homolog 1.2 homolog)
- dpy-11 (Thioredoxin-related transmembrane protein 1)
- pgk-1 (putative phosphoglycerate kinase)
- bus-8
- pfn-1 (Profilin-1)
- F49E10.2 (Carotenoid oxygenase)
- W09D10.5 (N-acetylgalactosaminide beta-1,3-galactosyltransferase)
- hyl-1 (Ceramide synthase hyl-1;TLC domain-containing protein)
- mdh-2 (Malate dehydrogenase, mitochondrial)
- agxt-1 (Alanine--glyoxylate aminotransferase)
- nas-37 (Zinc metalloproteinase nas-37)
- zipt-11 (Zinc transporter ZIP11)
- sdha-1 (Succinate dehydrogenase)
- Y38C1AB.1 (N-acetylgalactosaminide beta-1,3-galactosyltransferase)
- Y18H1A.9 (Zinc carboxypeptidase A 1)
- sec-23 (Protein transport protein SEC23)
- rrc-1 (GTPase-activating protein rrc-1)
- vha-13 (V-type proton ATPase catalytic subunit A)
- atf-8 (BZIP domain-containing protein)
- R07B7.9 (Lipase_GDSL domain-containing protein)
- uba-5 (Ubiquitin-like modifier-activating enzyme 5)
- phy-4 (Fe2OG dioxygenase domain-containing protein)
- dpy-18 (Prolyl 4-hydroxylase subunit alpha-1)
- daf-22 (Non-specific lipid-transfer protein-like 2)
- cest-16 (Carboxylesterase type B domain-containing protein)
- natb-1 (N-alpha-acetyltransferase 20)
- mct-3 (Major facilitator superfamily (MFS) profile domain-containing protein)
- C30A5.10 (uncharacterized protein)
- bre-1 (GDP-mannose 4,6 dehydratase 1)
- W02B12.1 (Lipase_GDSL domain-containing protein)
- got-2.2 (Aspartate aminotransferase)
- Y22D7AL.10 (10 kDa heat shock protein, mitochondrial)
- chw-1 (CHp/Wrch Rho-like protein homolog)
- T10H10.2 (Sulfhydryl oxidase)
- R12A1.3 (BPTI/Kunitz inhibitor domain-containing protein;Kunitz/Bovine pancreatic trypsin inhibitor domain protein)
- acn-1 (Inactive angiotensin-converting enzyme-related protein)
- alh-3 (10-formyltetrahydrofolate dehydrogenase)
- C34C12.8 (GrpE protein homolog, mitochondrial)
- abch-1 (ABC transporter domain-containing protein)
- lin-42 (PAS domain-containing protein;Period protein homolog lin-42)
- algn-7 (UDP-N-acetylglucosamine--dolichyl-phosphate N-acetylglucosaminephosphotransferase)
- nhx-9 (putative Na(+)/H(+) antiporter nhx-9)
- grd-2 (Ground-like domain-containing protein)
- clhm-1 (Calcium homeostasis modulator protein)
- ech-5 (Enoyl-CoA hydratase, mitochondrial)
- sec-61.A (Translocon Sec61/SecY plug domain-containing protein)
- cri-3 (Conserved regulator of innate immunity protein 3)
- bus-22 (uncharacterized protein)
- vha-9 (putative V-type proton ATPase subunit F)
- mppa-1 (Mitochondrial-processing peptidase subunit alpha)
- K02G10.5 (Solute carrier organic anion transporter family member)
- ugt-48 (Putative UDP-glucuronosyltransferase ugt-48)
- lgc-27 (Neurotransmitter-gated ion-channel ligand-binding domain-containing protein)
- pat-4 (Integrin-linked protein kinase homolog pat-4)
- ptc-3 (Protein patched homolog 3)
- str-173 (Serpentine receptor class r-10)
- fce-1 (CAAX prenyl protease 1 homolog)
- mig-17 (Metalloprotease mig-17)
- tbc-3 (Rab-GAP TBC domain-containing protein)
- sar-1 (Small COPII coat GTPase SAR1)
- Y71G12B.17 (Phosphatidylinositol transfer protein N-terminal domain-containing protein)
- flor-1 (Protein kinase domain-containing protein)
- mtrr-1 (Methionine synthase reductase)
- C47F8.3 (Hexosyltransferase)
- ntp-1 (Nucleoside-triphosphatase ntp-1)
- inx-5 (Innexin-5)
- F09E5.3 (Putative deoxyribose-phosphate aldolase)
- T06A4.1 (Peptidase M14 domain-containing protein;Zinc carboxypeptidase A 1)
- twf-2 (Twinfilin)
- mrpl-39 (Mitochondrial Ribosomal Protein, Large)
- dyf-18 (Protein kinase domain-containing protein)
- ceh-22 (Homeobox domain-containing protein;Homeobox protein ceh-22)
- dtmk-1 (Thymidylate kinase)
- elo-4 (Putative fatty acid elongase 4)
- lgc-44 (Neur_chan_LBD domain-containing protein)
- Y73E7A.8 (Mucin-5AC)
- gly-8 (putative N-acetylgalactosaminyltransferase 8)
- zipt-17 (Zrt (ZRT), Irt- (IRT-) like Protein Transporter)
- T09F5.1 (Hexosyltransferase)
- T04B8.5 (Solute carrier family 12 member 9)
- dma-1 (LRRCT domain-containing protein)
- nhr-23 (Nuclear hormone receptor family member nhr-23)
- vpr-1 (Major sperm protein)
- bus-2 (Hexosyltransferase)
- set-27 (protein-histidine N-methyltransferase)
- xbx-1 (Cytoplasmic dynein 2 light intermediate chain 1)
- zipt-13 (Zrt (ZRT), Irt- (IRT-) like Protein Transporter)
- cky-1 (PAS domain-containing protein cky-1)
- rfgp-2 (ARF GTPase activating Protein)
- bed-3 (Zinc finger BED domain-containing protein 3)
- pas-1 (Proteasome subunit alpha type-6)
- rab-6.1 (Ras-related protein rab-6.1)
- ger-1 (GDP-L-fucose synthase)
